GO term: negative regulation of termination of RNA polymerase II transcription, poly(A)-coupled
Species: Saccharomyces cerevisiae S288C
Database: Gene Ontology annotations
Description: Any process that stops, prevents or reduces the frequency, rate or extent of termination of RNA polymerase II transcription, poly(A)-coupled.
Identifier: GO:2000805
Parent terms: is a negative regulation of termination of RNA polymerase II transcription; is a regulation of termination of RNA polymerase II transcription, poly(A)-coupled
Regulates: negatively regulates termination of RNA polymerase II transcription, poly(A)-coupled
Aspect: biological process
Evidence codes: IDA direct assay; IMP mutant phenotype

Genes annotated directly (1):
- NPL3 (mRNA-binding protein NPL3): involved in, IDA PMID:15902270; IMP PMID:15902270
